Organism: Homo sapiens
Source: DSigDB
Evidence: kinase inhibitor profiling, FDA panel

Targets (9):
- ERBB2 (erb-b2 receptor tyrosine kinase 2): 0.0% of control activity at 10uM; Kd 7.0 nM; Ki 1.58489 nM; 9.57% of control activity at 0.5uM
- EGFR (epidermal growth factor receptor): 0.0% of control activity at 10uM; 0.1% of control activity at 10uM; 0.8% of control activity at 10uM; 0.5% of control activity at 10uM
- PIK3C2B (phosphatidylinositol-4-phosphate 3-kinase catalytic subunit type 2 beta): Kd 670.0 nM
- STK10 (serine/threonine kinase 10): 1.4% of control activity at 10uM
- ERBB4 (erb-b2 receptor tyrosine kinase 4): 0.2% of control activity at 10uM; Kd 54.0 nM; 11.19% of control activity at 0.5uM
- PI4KB (phosphatidylinositol 4-kinase beta): Kd 940.0 nM
- RIPK2 (receptor interacting serine/threonine kinase 2): 6.1% of control activity at 10uM
- RAF1 (Raf-1 proto-oncogene, serine/threonine kinase): 0.0% of control activity at 10uM
- MAP2K5 (mitogen-activated protein kinase kinase 5): 12.0% of control activity at 10uM

Compound: Lapatinib
